# PMC6315117 F4

Organism: Homo sapiens
Source: Enrichr library PFOCR Pathways 2023
Set type: genes read from a pathway figure of a published paper
Resource: https://pfocr.wikipathways.org/

Genes (10):
ATR, CDC25A, MAX, MDM2, MYC, PAK1IP1, SIN3A, SMAD3, SMAD4, SUV39H1

Study: PMC6315117
